# gamma-tubulin small complex, spindle pole body

Organism: Homo sapiens
Source: Enrichr library Jensen COMPARTMENTS
Set type: proteins located in a subcellular compartment
Resource: http://compartments.jensenlab.org/

Genes (13):
- CAMKMT (calmodulin-lysine N-methyltransferase)
- CSNK2A1 (casein kinase 2 alpha 1)
- DDX52 (DExD-box helicase 52)
- EEF1A1 (eukaryotic translation elongation factor 1 alpha 1)
- EEF1A2 (eukaryotic translation elongation factor 1 alpha 2)
- EEF1B2 (eukaryotic translation elongation factor 1 beta 2)
- HBS1L (HBS1 like translational GTPase)
- PLP1 (proteolipid protein 1)
- PPIG (peptidylprolyl isomerase G)
- RPL30 (ribosomal protein L30)
- SKP1 (S-phase kinase associated protein 1)
- SOX9 (SRY-box transcription factor 9)
- TUBGCP3 (tubulin gamma complex component 3)
